Organism: Rattus norvegicus
Source: miEAA, GO Annotations indirect mature

microRNAs (2):
- rno-miR-144-3p
- rno-miR-344b-1-3p

microRNA set: negative regulation of actin filament polymerization (GO:0030837)
